Organism: Homo sapiens
Source: TFLink, small- and large-scale evidence

Targets (3):
- CDKN1A (cyclin dependent kinase inhibitor 1A)
- CDKN2A (cyclin dependent kinase inhibitor 2A)
- SELENOW (selenoprotein W)

Transcription factor: MEOX2 (mesenchyme homeobox 2)
